Organism: Sus scrofa
Source: Gene Ontology annotations
Aspect: molecular function
Evidence codes: IEA electronic annotation

Genes annotated directly (1):
- SCLY: enables, IEA

GO term: selenocysteine lyase activity
Catalysis of the reaction: L-selenocysteine + reduced acceptor = hydrogen selenide + L-alanine + acceptor.
Identifier: GO:0009000
Parent terms: is a carbon-sulfur lyase activity
